Organism: Homo sapiens
Source: Harmonizome dataset GO Biological Process Annotations 2025
Set type: biological process
Association: gene-biological process associations from curated gene annotations
Measurement: association by literature curation

Genes (7):
- CAPRIN2 (caprin family member 2)
- CXXC4 (CXXC finger protein 4)
- MDFI (MyoD family inhibitor)
- SFRP1 (secreted frizzled related protein 1)
- SMAD2 (SMAD family member 2)
- SMAD6 (SMAD family member 6)
- WNT8A (Wnt family member 8A)

Gene set: dorsal/ventral axis specification
The establishment, maintenance and elaboration of the dorsal/ventral axis. The dorsal/ventral axis is defined by a line that runs orthogonal to both the anterior/posterior and left/right axes. The dorsal end is defined by the upper or back side of an organism. The ventral end is defined by the lower or front side of an organism. (Gene Ontology, GO_0009950)
Link: http://amigo.geneontology.org/amigo/term/GO:0009950
